# PLAU

Organism: Homo sapiens
Source: miEAA, miRTarBase mature

microRNAs (7):
hsa-miR-192-5p hsa-miR-215-5p hsa-miR-19b-3p hsa-miR-19a-3p hsa-miR-23b-3p hsa-miR-193b-3p hsa-miR-193a-3p
